Organism: Homo sapiens
Source: Orphanet rare diseases and associated genes

Associated genes (1):
- DYSF (dysferlin): disease-causing germline mutation(s), PMID:19493611

Disease: Distal myopathy with anterior tibial onset
A rare, genetic neuromuscular disease characterized by a progressive muscle weakness starting in the anterior tibial muscles, later involving lower and upper limb muscles, associated with an increased serum creatine kinase levels and absence of dysferlin on muscle biopsy. Patients become wheelchair dependent.
Identifier: ORPHA:178400
Parent terms: is a Autosomal recessive distal myopathy; is a Qualitative or quantitative defects of dysferlin
